Organism: Homo sapiens
Source: Harmonizome dataset PFOCR Pathway Figure Associations 2024
Set type: pathway
Association: protein-pathway associations extracted from figures in published literature
Measurement: association by literature curation

Genes (69):
- ACTA1 (actin alpha 1, skeletal muscle)
- ACTA2 (actin alpha 2, smooth muscle)
- ACTB (actin beta)
- ACTC1 (actin alpha cardiac muscle 1)
- ACTG2 (actin gamma 2, smooth muscle)
- ARPC1A (actin related protein 2/3 complex subunit 1A)
- ARPC1B (actin related protein 2/3 complex subunit 1B)
- ARPC2 (actin related protein 2/3 complex subunit 2)
- ARPC3 (actin related protein 2/3 complex subunit 3)
- ARPC4 (actin related protein 2/3 complex subunit 4)
- ARPC5 (actin related protein 2/3 complex subunit 5)
- ARPC5L (actin related protein 2/3 complex subunit 5 like)
- CDC42 (cell division cycle 42)
- CDK5 (cyclin dependent kinase 5)
- CRMP1 (collapsin response mediator protein 1)
- DPYSL2 (dihydropyrimidinase like 2)
- DPYSL3 (dihydropyrimidinase like 3)
- DPYSL4 (dihydropyrimidinase like 4)
- FES (FES proto-oncogene, tyrosine kinase)
- FYN (FYN proto-oncogene, Src family tyrosine kinase)
- GIPC1 (GIPC PDZ domain containing family member 1)
- GSK3B (glycogen synthase kinase 3 beta)
- L1CAM (L1 cell adhesion molecule)
- LIMK1 (LIM domain kinase 1)
- MICAL1 (microtubule associated monooxygenase, calponin and LIM domain containing 1)
- MICAL2 (microtubule associated monooxygenase, calponin and LIM domain containing 2)
- MICAL3 (microtubule associated monooxygenase, calponin and LIM domain containing 3)
- MYLK (myosin light chain kinase)
- NETO1 (neuropilin and tolloid like 1)
- NETO2 (neuropilin and tolloid like 2)
- NRP2 (neuropilin 2)
- PAK1 (p21 (RAC1) activated kinase 1)
- PLXNA1 (plexin A1)
- PLXNA2 (plexin A2)
- PLXNA3 (plexin A3)
- PLXNA4 (plexin A4)
- RAC1 (Rac family small GTPase 1)
- RAC2 (Rac family small GTPase 2)
- RAC3 (Rac family small GTPase 3)
- RHOA (ras homolog family member A)
- RHOD (ras homolog family member D)
- RND1 (Rho family GTPase 1)
- ROCK1 (Rho associated coiled-coil containing protein kinase 1)
- SEMA3A (semaphorin 3A)
- SEMA3B (semaphorin 3B)
- SEMA3C (semaphorin 3C)
- SEMA3D (semaphorin 3D)
- SEMA3E (semaphorin 3E)
- SEMA3F (semaphorin 3F)
- SEMA4A (semaphorin 4A)
- SEMA4B (semaphorin 4B)
- SEMA4C (semaphorin 4C)
- SEMA4D (semaphorin 4D)
- SEMA4F (ssemaphorin 4F)
- SEMA4G (semaphorin 4G)
- SEMA5A (semaphorin 5A)
- SEMA5B (semaphorin 5B)
- SEMA6A (semaphorin 6A)
- SEMA6B (semaphorin 6B)
- SEMA6C (semaphorin 6C)
- SEMA6D (semaphorin 6D)
- SEMA7A (semaphorin 7A (JohnMiltonHagen blood group))
- TUBA8 (tubulin alpha 8)
- TUBB (tubulin beta class I)
- TUBB3 (tubulin beta 3 class III)
- TUBD1 (tubulin delta 1)
- TUBG1 (tubulin gamma 1)
- TUBG2 (tubulin gamma 2)
- WASL (WASP like actin nucleation promoting factor)

Gene list: PMC2245955__F5
Gene expression changes observed in Sema3A signaling pathway (Pathway Figure Optical Character Recognition, )
Study: PMC2245955
Link: https://pfocr.wikipathways.org/figures/PMC2245955__F5.html
